# Hsp70 protein binding

Organism: Gallus gallus
Source: Gene Ontology annotations
Aspect: molecular function
Evidence codes: IBA biological aspect of ancestor; IEA electronic annotation; ISS sequence or structural similarity

Binding to a Hsp70 protein, heat shock proteins around 70kDa in size.

Genes annotated directly (6):
- A0A8V0ZRL8: enables, IEA; IBA
- DNAJB2 (DnaJ heat shock protein family (Hsp40) member B2): enables, IEA; IBA
- DNAJC18 (DnaJ heat shock protein family (Hsp40) member C18): enables, IBA
- HIKESHI (Hikeshi, heat shock protein nuclear import factor): enables, ISS; IBA; IEA
- RNF207 (ring finger protein 207): enables, IEA; IBA
- ST13 (ST13 Hsp70 interacting protein): enables, IBA

Genes annotated directly: enables, IEA (20):
- A0A8V1AFM6
- DNAJA1 (DnaJ heat shock protein family (Hsp40) member A1)
- DNAJA2 (DnaJ heat shock protein family (Hsp40) member A2)
- DNAJA4 (DnaJ heat shock protein family (Hsp40) member A4)
- DNAJB6 (DnaJ heat shock protein family (Hsp40) member B6)
- DNAJB8 (DnaJ heat shock protein family (Hsp40) member B8)
- DNAJC10 (DnaJ heat shock protein family (Hsp40) member C10)
- DNAJC2 (DnaJ heat shock protein family (Hsp40) member C2)
- DNAJC8 (DnaJ heat shock protein family (Hsp40) member C8)
- DNLZ (DNL-type zinc finger)
- ERN1 (endoplasmic reticulum to nucleus signaling 1)
- FICD (FIC domain containing)
- GPR37 (G protein-coupled receptor 37)
- HDAC8 (histone deacetylase 8)
- IQCG (IQ motif containing G)
- LOC425431 (dnaJ homolog subfamily A member 1-like)
- METTL21A (methyltransferase like 21A)
- PARK2 (parkin RBR E3 ubiquitin protein ligase)
- PPEF2 (protein phosphatase with EF-hand domain 2)
- STUB1 (STIP1 homology and U-box containing protein 1)

Genes annotated directly: enables, IBA; IEA (4):
- DNAJB12 (DnaJ heat shock protein family (Hsp40) member B12)
- SACS (sacsin molecular chaperone)
- DNAJB14 (DnaJ heat shock protein family (Hsp40) member B14)
- DNAJB1 (DnaJ heat shock protein family (Hsp40) member B1)

Identifier: GO:0030544
Parent terms: is a heat shock protein binding; is a protein-folding chaperone binding
